# vesicle localization (GO:0051648)

Organism: Danio rerio
Source: FishEnrichr library GO Biological Process GeneRIF Predicted zscore
Set type: genes predicted for the term from their co-expression with genes already linked to it

Genes (92):
fgf10a, net1, erbb2, aldh1a2, csnk1da, ehd1b, drc4, unc119a1, cdon, fgfr1a, wnt5b, gli2a, aspm, frem3, fscn2b, dag1, hmcn2, cdh2, stra6, itgb8, macf1a, ruvbl2, frem1b, myo6b, rbp3,
wee1, ttll3, kita, dnaaf4, fermt2, rbm24a, daw1, igf2bp1, cdc14aa, creb3l2, jam3b, prdm5, kremen1, nusap1, gli2b, cad, cxadr, ephb4b, cemip2, sulf1, hspg2, fbn3, ift88, myh10, gli1,
cep290, ift54, sycp1, cdkl1, elovl4b, otol1a, plxnb2a.1, pard6gb, ift56, foxj1a, odad3, lrp2a, cep72, scrib, tbx2b, rnf213a, vclb, rock2a, inhbb, ahi1, pde6c, cetn4, rho, hey1, notch1b,
lrp5, sox9a, fn1a, lamb1a, lama1, gsdf, amotl2a, mmp15b, slc2a10, greb1, kif11, dmrt1, notch3, col18a1a, pals1a, prpf8, kif17
